# polydactyly, postaxial, type A6

Organism: Homo sapiens
Source: GenCC gene-disease validity submissions

Genes (1):
- ZNF141 (zinc finger protein 141): limited (autosomal recessive, Labcorp Genetics (formerly Invitae)) PMID:23160277; limited (autosomal recessive, PanelApp Australia) PMID:23160277

Identifier: MONDO:0014090
